Organism: Mus musculus
Source: Gene Ontology annotations
Aspect: biological process
Evidence codes: IDA direct assay; IMP mutant phenotype; ISO sequence orthology

Genes annotated directly (2):
- Gla (galactosidase, alpha): acts upstream of or within, IDA PMID:10840053; IMP PMID:10841515; IMP PMID:11752062; IDA PMID:15629890; 1 more
- Lct (lactase): involved in, ISO

Further genes annotated to more specific terms (4):
- Gba2 (glucosidase beta 2)
- Psap (prosaposin)
- Galc (galactosylceramidase)
- Gba1 (glucosylceramidase beta 1)

GO term: glycosylceramide catabolic process
The chemical reactions and pathways resulting in the breakdown of glycosylceramides, any compound formed by the replacement of the glycosidic hydroxyl group of a cyclic form of a monosaccharide (or derivative) by a ceramide group.
Identifier: GO:0046477
Synonyms: glycosylceramide breakdown; glycosylceramide catabolism; glycosylceramide degradation
Parent terms: is a glycosylceramide metabolic process; is a glycosphingolipid catabolic process; is a ceramide catabolic process
Child terms with annotated genes: glucosylceramide catabolic process (2); galactosylceramide catabolic process (2)
